GO term: regulation of synergid differentiation
Species: Arabidopsis thaliana
Database: Gene Ontology annotations
Description: Any process that modulates the frequency, rate or extent of synergid cell differentiation.
Identifier: GO:0045697
Synonyms: regulation of synergid cell differentiation
Parent terms: is a regulation of cell differentiation
Regulates: regulates synergid differentiation
Aspect: biological process
Evidence codes: IDA direct assay; IMP mutant phenotype

Genes annotated directly (1):
- MYB98 (myb domain protein 98): acts upstream of or within, IMP PMID:16214903 | involved in, IMP PMID:17937500; IDA PMID:18410484
